# proton-transporting ATP synthase complex

Organism: Mus musculus
Source: Gene Ontology annotations
Aspect: cellular component
Evidence codes: IBA biological aspect of ancestor; IEA electronic annotation; ISA sequence alignment; ISO sequence orthology; ISS sequence or structural similarity

A proton-transporting two-sector ATPase complex that catalyzes the phosphorylation of ADP to ATP during oxidative phosphorylation. The complex comprises a membrane sector (F0) that carries out proton transport and a cytoplasmic compartment sector (F1) that catalyzes ATP synthesis by a rotational mechanism; the extramembrane sector (containing 3 a and 3 b subunits) is connected via the d-subunit to the membrane sector by several smaller subunits. Within this complex, the g and e subunits and the 9-12 c subunits rotate by consecutive 120 degree angles and perform parts of ATP synthesis. This movement is driven by the hydrogen ion electrochemical potential gradient.

Genes annotated directly (13):
- Atg5lrt (ATP synthase, H+ transporting, mitochondrial F0 complex, subunit G, retrotransposed): part of, IBA; ISO
- Atp5f1c (ATP synthase F1 subunit gamma): part of, IEA; ISS; ISO
- Atp5f1d (ATP synthase F1 subunit delta): part of, IEA; ISO; ISS; IBA
- Atp5f1e (ATP synthase F1 subunit epsilon): part of, IEA; ISS; ISO; ISA PMID:10727396
- Atp5mc2 (ATP synthase membrane subunit c locus 2): part of, IEA; IBA
- Atp5mc3 (ATP synthase membrane subunit c locus 3): part of, IEA; IBA
- Atp5me (ATP synthase membrane subunit e): part of, ISS; IBA; ISO; IEA
- Atp5mf (ATP synthase membrane subunit f): part of, ISS; IBA; ISO
- Atp5mg (ATP synthase membrane subunit g): part of, ISS; IBA; ISO; ISO PMID:10361692
- Atp5mj (ATP synthase membrane subunit j): part of, ISS; IBA
- Atp5mk (ATP synthase membrane subunit k): part of, ISS; IBA; ISO; IEA
- Atp5pb (ATP synthase peripheral stalk-membrane subunit b): part of, ISS; IBA; ISO; IEA
- Atp5po (ATP synthase peripheral stalk subunit OSCP): part of, ISS; ISO; IEA

Genes annotated directly: part of, IEA; ISS; IBA; ISO (7):
Atp5f1a Atp5f1b Atp5mc1 Atp5pd Atp5pf mt-Atp6 mt-Atp8

Identifier: GO:0045259
Synonyms: F1-F0 complex; hydrogen-translocating F-type ATPase complex; hydrogen-transporting ATP synthase complex
Parent terms: is a proton-transporting two-sector ATPase complex; is a cation channel complex; is a respiratory chain complex; is a catalytic complex
